Disease: spondyloepiphyseal dysplasia congenita
Species: Mus musculus
Database: Rat Genome Database disease ontology annotations
Description: A spondyloepiphyseal dysplasia characterized by disproportionate short stature (short trunk), abnormal epiphyses, and flattened vertebral bodies that has material basis in heterozygous mutation in the COL2A1 gene on chromosome 12q13.11.
Identifier: DOID:14789
Synonyms: SEDC; SED congenita; SED, congenital type; Spondyloepiphyseal dysplasia, congenital type; SPONDYLOEPIPHYSEAL DYSPLASIA TARDA, X-LINKED; SEDT
Parent terms: is a autosomal dominant disease; is a spondyloepiphyseal dysplasia
Evidence codes: IAGP association of genotype and phenotype; ISO sequence orthology

Genes annotated directly (2):
- Col2a1 (collagen, type II, alpha 1): IAGP from MouseDO; IAGP PMID:12968670; ISO from CTD; 4 more
- Hapln1 (hyaluronan and proteoglycan link protein 1): IAGP from MouseDO
